Organism: Mus musculus
Source: Alliance of Genome Resources disease annotations
Evidence codes: IEA electronic annotation

Associated genes (2):
- Piezo2 (piezo-type mechanosensitive ion channel component 2): implicated via orthology, IEA based on PIEZO2 (Hsa), pezo-1 (Cel)
- Piezo1 (piezo-type mechanosensitive ion channel component 1): implicated via orthology, IEA based on pezo-1 (Cel)

Further genes annotated to more specific terms (1):
- Kcnn4 (potassium intermediate/small conductance calcium-activated channel, subfamily N, member 4)

Disease: dehydrated hereditary stomatocytosis
A hemolytic anemia characterized by altered intracellular cation content and cellular dehydration of erythocytes resulting in increased mean corpuscular hemoglobin concentrations and altered cell shapes.
Identifier: DOID:0111575
Synonyms: desiccytosis gardos; DHS; hereditary desiccytosis; hereditary xerocytosis; xerocytosis gardos
Parent terms: is a congenital hemolytic anemia
Child terms with annotated genes: dehydrated hereditary stomatocytosis 1 (1); dehydrated hereditary stomatocytosis 2 (1)
